# Akinetic-Rigid Variant of Huntington Disease

Organism: Homo sapiens
Source: DisGeNET, all sources
Class: Disease or Syndrome

Score 0.3 or more (12):
CNR1 RCAN1 SLC29A1 FAAH GDNF HTT MAOA MAOB OGG1 AIFM1 IP6K2 DIABLO

UMLS: C0751207
